GO term: antibiotic biosynthetic process
Species: Xenopus tropicalis
Database: Gene Ontology annotations
Description: The chemical reactions and pathways resulting in the formation of an antibiotic, a substance produced by or derived from certain fungi, bacteria, and other organisms, that can destroy or inhibit the growth of other microorganisms.
Identifier: GO:0017000
Synonyms: antibiotic anabolism; antibiotic biosynthesis; antibiotic formation; antibiotic synthesis
Parent terms: is a biosynthetic process; is a antibiotic metabolic process
Aspect: biological process
Evidence codes: IEA electronic annotation

Genes annotated directly (1):
- LOC100492806 (2-epi-5-epi-valiolone synthase): acts upstream of or within, IEA
